Organism: Mus musculus
Source: MSigDB 2026.2.Mm, Mammalian Phenotype Ontology

Members (6):
- Cacna1a (calcium channel, voltage-dependent, P/Q type, alpha 1A subunit)
- Dclk3 (doublecortin-like kinase 3)
- Htt (huntingtin)
- Mocs1 (molybdenum cofactor synthesis 1)
- Slc25a12 (solute carrier family 25 (mitochondrial carrier, Aralar), member 12)
- Slc6a13 (solute carrier family 6 (neurotransmitter transporter, GABA), member 13)

Gene set: MP_INCREASED_TAURINE_LEVEL
increase in the amount of taurine, an amino sulfonic acid that is the 2-amino derivative of ethanesulfonic acid; taurine is a naturally occurring amino acid derived from methionine and cysteine metabolism
Exact source: MP:0030635
